Gene list: 30min_BMP4 vs ctrl_hESC (Human) [19664995]
Species: Homo sapiens
Database: Harmonizome dataset SILAC Phosphoproteomics Signatures of Differentially Phosphorylated Proteins for Protein Ligands
Study: PMID:19664995
Set type: ligand (protein) perturbation
Association: protein-ligand (protein) associations by differential phosphorylation of protein following treatment of cells with ligand
Measurement: protein phosphorylation by SILAC

Increased phosphorylation (129):
AAK1 ABLIM1 ADD1 AHNAK AKAP12 AKIRIN2 AKT1S1 ANKIB1 ANKS1A ARHGEF6 ATXN2 BCL9 BRAP C9orf78 CAAP1 CASC3 CCDC180 CDK2 CHAMP1 CHEK1 CIT CLDN6 CNOT12 CTNNA1 DCLK1
DDX42 DDX47 DLGAP4 DR1 DUT DYRK1B EEF1B2 EEF1D EIF3B ENAH ERCC5 FASN FLNA G3BP2 GAL GOLGA4 GSK3B HEXIM2 HIRIP3 HNRNPC HNRNPDL HNRNPK HSPB1 IRF2BP1 JUN
KLC1 LARP7 LASP1 LIG1 LMNA LMNB1 LRSAM1 MAP1S MAP4 MFAP1 MID1 MSI1 MYL9 MYO9B NACA NAP1L4 NCOR1 NES NOLC1 NOPCHAP1 NRBP1 NUCKS1 NUFIP2 OSBPL11 PALLD
PALM2AKAP2 PCYT1A PDLIM1 PHACTR4 PI4K2A PJA1 PKM PKN1 PNKP PPP6R3 PTGES3 PTPN14 PUM2 PXN PYGO2 RBBP8 RBMX RNF20 RP1 RPLP1 RRP12 RRP1B RUNX1T1 SAFB SAFB2
SALL2 SDAD1 SF3A1 SIN3A SKIC2 SMN2 SNRNP70 SORBS1 SORBS3 SPRY4 SSBP3 STMN1 STRIP1 TBC1D4 TBC1D5 TLE3 TLK1 TMPO TPD52L2 TPI1 TRAFD1 TRUB1 TUBA1C USO1 WEE1
WRNIP1 YAP1 ZNF180 ZRANB2

Decreased phosphorylation (77):
SOX2, ZNF532, SRSF9, LAS1L, CSTF2T, CHCHD3, NSMCE3, WTAP, LSM12, ZNF326, USP7, PSMD2, EIF4G2, NOP56P1, SAMD1, RBM4, VRTN, NOL4L, TLE1, MERTK, PSPC1, TERF2IP, NUP88, CCNYL1, ACTA2,
DBF4, SOX15, DDI2, L1TD1, NSUN5, BACC1, LSM5, UNG, ZNF423, YY1AP1, TACC3, ORC2, SURF6, TOPORS, CECR2, CCDC8, SPP1, RBM27, SUZ12, CTDSPL2, FUBP1, NONO, SMAD2, ZNF217, PEBP1,
LRWD1, NUMB, TERF1, FLII, DSG2, SACK1F, MEN1, MAD1L1, PAK1, DMAP1, TRIM71, PSMA5, SETDB1, PAICS, LIN28A, LMNB2, RCOR2, BICRA, POLR1D, BRD1, UBE4B, KCNMA1, KYAT3, TFPT, ADRM1,
EP300, LAD1
